Organism: Homo sapiens
Source: UniBind robust binding sites (part 7 of 10)
Method: ChIP-seq peaks with a well-placed motif match, within 1000 bases of a transcription start site; from most of the collection's experiments

Genes with a site, most supported first, continued:
RN7SL408P, COX5BP2, MAP7, ENSG00000229922, ABRACL, LINC01625, ENSG00000234147, RNA5SP221, TAB2, PPIL4, PCMT1, ULBP2, AL450344.3, ENSG00000287092, MAP3K4, MAP3K4-AS1, KIF25, FRMD1, AL136129.1, AL135910.1, PDCD2, GET4, CHLSN, EIF3B, PFDN4P1,
RADIL, MIR589, ACTB, CCZ1, AC004895.1, FAM220A, SMIM10L3, INTS15, CCZ1B, LOC105375148, AC011287.1, SNX13, ENSG00000279048, ENSG00000105889, KLHL7, ENSG00000230658, FAM221A, AC006026.3, SNX10-AS1, HOXA2, HOXA-AS3, JAZF1, CHN2, ENSG00000225264, DPY19L2P3,
MTURN, ZNRF2, GGCT, BMPER, HERPUD2, HERPUD2-AS1, AOAH-IT1, ENSG00000226212, LINC01449, GLI3, UBE2D4, POLD2, YKT6, ZMIZ2, HUS1, C7orf57, LINC02848, AC092634.4, CCT6P1, CCT6A2P, RNU6-912P, ENSG00000289015, SPDYE10, ENSG00000225969, CLDN3,
GTF2IRD2B, ENSG00000242073, POM121C, DTX2, AC005522.1, ENSG00000224134, ADAM22, ZNF804B, CFAP69, ENSG00000289836, PEX1, RBM48, VPS50, CALCR, SGCE, PEG10, RPL21P74, TMEM130, PTCD1, CPSF4, ATP5MF, ATP5MF-PTCD1, CYP3A43, MBLAC1, AC073842.2,
ZCWPW1, AC092849.3, AGFG2, ALKBH4, LRWD1, MIR5090, POLR2J2, POLR2J2-UPK3BL1, PMPCB, PIK3CG, PRKAR2B, ENSG00000243193, BCAP29, AC004839.2, LSMEM1, ENSG00000226962, ENSG00000214684, SMKR1, COPG2, AC234644.2, TRIM24, KIAA1549, ZC3HAV1, IFT56, NDUFB2,
NDUFB2-AS1, AC004918.4, TRBV30, ENSG00000289938, TMEM139, ZNF786, ATP6V0E2, ATP6V0E2-AS1, LRRC61, ENSG00000188707, EIF2AP2, EIF2AP3, GIMAP2, TMUB1, AGAP3, NUB1, ENSG00000241456, INSIG1, INSIG1-DT, LINC00244, LINC01022, MIR5707, ZNF596, ENSG00000223508, AC004908.2,
ARHGEF10, ENSG00000254367, C8orf74, ENSG00000253695, PINX1, ZDHHC2, AC124069.1, NAT1, LOC100128993, NPM2, AC105206.1, SLC39A14, AC087854.1, AC037459.4, TNFRSF10C, NKX3-1, AC090150.2, SCARA3, KIF13B, AC084262.1, LOC101929470, AC102945.1, GTF2E2, GOT1L1, AC069120.1,
VDAC3, ENSG00000276685, LOC100420532, ENSG00000279881, ENSG00000253702, LYPLA1, RNU105C, BPNT2, LINC01602, ENSG00000271377, MTFR1, ARFGEF1, ARFGEF1-DT, PREX2, LINC01603, SULF1, RDH10, RPL7, TMEM70, AC011632.1, HNF4G, ENSG00000276418, MIR5708, RPS5P5, SNX16,
LINC02235, AC037450.1, ENSG00000253553, C8orf88, PIP4P2, ENSG00000271202, AF181450.1, RUNX1T1, FLJ46284, ENSG00000261437, PTDSS1, CPQ, MTDH, AP002982.2, AP003469.3, NCALD, ENSG00000253582, ENSG00000254247, MAL2, AC037486.1, FBXO32, ENSG00000253227, NSMCE2, WASHC5, RNU6-442P,
LRATD2, ENSG00000278324, LOC124902026, ENSG00000225259, ENSG00000283197, ZFAT-AS1, ENSG00000276140, ENSG00000277732, AC134682.1, GPIHBP1, ZC3H3, RN7SKP175, AC067930.8, ENSG00000181135, PARP10, HGH1, ZFTRAF1, AC084125.1, TMEM276-ZFTRAF1, TMEM276, GPT, SLC33A2, ARHGAP39, DOCK8, DOCK8-AS1,
RNU2-25P, AL136980.1, BRD10, MIR4665, LINC02851, PTPRD, ENSG00000215237, ENSG00000291185, AL442638.1, ADAMTSL1, FOCAD, TUBB8P1, CDKN2B-AS1, AL449423.1, REXO6P, AQP3, SNORD121A, AL162231.2, LOC730098, ENSG00000261215, CCL19, SPATA31G1, UNC13B, SPAAR, RNF38,
PAX5, POLR1E, TOMM5, ENSG00000256966, LINC01410, FRG1JP, PABIR1, MAMDC2-AS1, LINC01504, ANXA1, TRPM6, C9orf40, ENSG00000203321, PCSK5, PCA3, FRMD3-AS1, NTRK2, AL353743.2, KIF27P2, C9orf153, SPIN1, DIRAS2, NFIL3, SPTLC1, BICD2,
SUSD3, LOC101927993, FAM120A, AL133477.3, AL589843.1, XPA, TRIM14, STX17, ENSG00000255145, CT70, KLF4, ELP1, ABITRAM, PALM2AKAP2, ENSG00000232896, RPS21P5, ZNF483, GNG10, SHOC1, UGCG, RN7SL430P, ENSG00000230185, SNX30, SNX30-DT, ENSG00000285115,
ATP6V1G1, TMEM268, CDK5RAP2, ENSG00000270917, CUTALP, RBM18, MRRF, OR1B1, RPL35, SCAI, ENSG00000229582, RALGPS1, PKN3, TBC1D13, ENSG00000251184, EXOSC2, ENSG00000288841, AL445645.1, MIR548AW, SURF1, SURF2, CACFD1, LOC101928525, QSOX2, CCDC187,
DIPK1B, LINC02908, FUT7, NPDC1, MAN1B1, MAN1B1-DT, MIR7114, MIR602, IL3RA, ARSL, SHROOM2, MID1, PRPS2, ENSG00000229083, SCML2, PPEF1, AL928596.1, ENSG00000277876, DMD, PRRG1, ENSG00000250349, LINC03053, MED14, ENSG00000234636, ENSG00000189145,
MAOA, ENSG00000231566, ARAF, ENSG00000289890, PORCN, PORCN-DT, KCND1, ENSG00000289245, SYP, ENSG00000225957, ENSG00000224556, IQSEC2, WNK3, GNL3L, MTCO1P52, NBDY, SPIN4, ENSG00000226820, STARD8, SLC16A2, ATP7A, ENSG00000248503, RTL3, SH3BGRL, HMGN5,
DIAPH2-AS1, TRMT2B, RNU6-587P, TCEAL9, ENSG00000224031, RNF128, ATG4A, COL4A5, COL4A6, TMEM164, AMMECR1, SLC6A14, WDR44, SOWAHD, ENSG00000101883, NKAPP1, HPRT1, LINC00629, ENSG00000235813, RTL8C, SOX3, FMR1, FMR1-AS1, ENSG00000274086, EOLA1-DT,
TMEM185A, EOLA2, EOLA2-DT, MAMLD1, DUSP9, ABCD1, BCAP31, NAA10, IRAK1, MIR718, DNASE1L1, SLC10A3, FAM3A, MPP1, CMC4, BRCC3, MTCP1, SPRY3, AC010737.1, TMSB4Y, ENSG00000290853, MTCO3P12, MTATP8P1, MTATP6P1, FAM41C,
SAMD11, LOC100288175, TTLL10-AS1, SDF4, B3GALT6, UBE2J2, AL139287.1, DVL1, LINC01770, PEX10, MEGF6, ENSG00000227589, ENSG00000276189, HES3, HES2, ESPN, MIR4252, ENSG00000229519, DNAJC11, ENSG00000228750, Z98884.2, PER3, EIF2S3P1, LINC02606, AL139424.3,
DISP3, NPPB, TMEM82, SPEN, SPEN-AS1, FBXO42, CROCCP3, MST1L, ENSG00000290851, ARHGEF10L, KLHDC7A, ALDH4A1, AKR7A2, CAMK2N1, ENSG00000236073, ALPL, WNT4, ENSG00000285873, C1QA, ENSG00000289692, AL512444.1, AL109936.6, ELOA, ELOA-AS1, IL22RA1,
LINC02800, ENSG00000259984, LDLRAP1, EXTL1, UBXN11, CRYBG2, LOC124904769, SLC9A1, SYTL1, GPR3, AL136115.1, TMEM39B, AL445248.1, FAM167B, HPCA, ENSG00000278966, GJB4, DLGAP3, ZMYM4, AGO1, AL591845.1, MEAF6, RSPO1, EPHA10, ENSG00000230955,
ENSG00000286552, NDUFS5, OXCT2P1, TRIT1, PPT1, RLF, ENSG00000213172, ENSG00000290111, ZFP69B-DT, EXO5, ENSG00000238287, ENSG00000272145, CTPS1, SCMH1, AC093151.8, ENSG00000287587, ENSG00000288955, ST3GAL3-AS1, ENSG00000285649, OOSP1P1, ENSG00000227994, ERI3, SNORD46, AL592166.1, SNORD55,
PTCH2, ENSG00000226499, HECTD3, LINC01398, MKNK1, EFCAB14, ENSG00000290081, AL356289.1, FAF1-AS1, FAF1, ZFYVE9, COA7, AL355483.2, ENSG00000225675, TTC22, ENSG00000284686, NFIA-AS2, RAVER2, DYNLT5, SERBP1, ENSG00000238139, WLS, PTGER3, NEGR1, ST6GALNAC3,
PIGK, ENSG00000289212, IFI44, AL353651.1, ADGRL2, TTLL7, DNASE2B, ENSG00000289881, GBP7, GBP1P1, ENSG00000272931, ZNF326, ENSG00000228175, BTBD8, MTF2, ENSG00000224093, ABCD3, AC118469.2, ENSG00000232857, TLCD4-RWDD3, RWDD3, RWDD3-DT, DPYD-AS2, ENSG00000288810, AC104453.1,
SNX7, ENSG00000280040, AC099670.3, EEIG2, HENMT1, AL160171.1, CIMAP3, RNU7-70P, ENSG00000261595, VANGL1, SLC22A15, TBX15, NBPF8, SRGAP2C, RUMY2, ENSG00000281571, LOC124904634, CHD1L, AC241644.3, GPHRB, MTMR11, MIR4257, RN7SL600P, RNU6-1309P, ARNT,
SEMA6C, ENSG00000289288, AL589765.7, TDRKH, TDRKH-AS1, FLG-AS1, LCE1C, BX470102.2, ILF2, NPR1, SLC27A3, MIR6737, PBXIP1, DCST1-AS1, RHBG, BCAN, AL365181.3, AL590666.5, INSRR, LRRC71, FCRL3, ENSG00000226520, AL138899.1, ENSG00000289484, MIR4259,
ENSG00000287040, AL121987.1, PEA15-AS1, VANGL2, ARHGAP30, ENSG00000228917, B4GALT3, MIR5187, MPZ, AL831711.1, ENSG00000273112, OLFML2B, RGS4, RGS5-AS1, MGST3, ENSG00000203307, MAEL, LINC01363, AL031726.2, SELL, SCYL3, NTMT2, PRRX1, FMO4, LOC124900454,
DNM3, CRYZL2P, XPR1, ENSG00000228918, GLUL, C1orf21, C1orf21-DT, AL078645.1, RNU7-13P, RNF2, HMCN1, RGS2-AS1, RGS2, GLRX2, ASPM, ENSG00000229989, LAD1, AC119427.1, LMOD1, UBE2T, ENSG00000236439, SYT2, ENSG00000228288, AC098934.4, PLEKHA6,
LINC00628, SLC45A3, ENSG00000285417, RUMY1, SRGAP2, PFKFB2, AL445493.2, MIR205, RNU5A-8P, KCNH1, ENSG00000234233, TRAF5, ENSG00000228067, ENSG00000237980, TGFB2, ENSG00000232480, LYPLAL1, LYPLAL1-DT, AL360093.1, ENSG00000228536, CNIH4, DNAH14, MIXL1, LIN9, PSEN2,
ENSG00000288674, C1orf35, RNA5S6, RNA5SP18, RHOU, RAB4A, RAB4A-AS1, CCSAP, LOC124904542, SLC35F3, RPS15P2, AL355472.2, AL161640.3, NID1, AL122018.2, FMN2, ENSG00000234872, ENSG00000289439, FGFR3P6, ZNF672, LOC124902532, AL139280.1, LINC00703, RNU6-163P, AKR1E2,
ENSG00000291045, NET1, ENSG00000242147, ASB13, AL596094.1, RPL32P23, PRKCQ-AS1, LOC105376387, CELF2-AS2, DHTKD1, SEPHS1, ENSG00000289585, MRC1, BMI1, PIP4K2A, ENSG00000277563, AL356113.1, ENSG00000279029, GPR158, GPR158-AS1, MYO3A, LOC101929073, ENSG00000236894, RNU2-24P, ENSG00000288874,
AL359546.1, EPC1-AS1, RNU7-77P, ENSG00000290535, SEPTIN7P9, ENSG00000259869, ENSG00000226808, ENSG00000277757, ZFAND4, BMS1P1, AL591684.1, MAPK8, DKK1, PRKG1-AS1, MBL2, BICC1, ZNF365, ENSG00000285837, LOC283045, ENSG00000232734, ENSG00000235645, MACROH2A2, TYSND1, SLC29A3, CDH23-AS1,
PSAP, ENSG00000289592, DNAJB12, DNAJC9, DNAJC9-AS1, ENSG00000288559, ENSG00000272916, AC018511.5, ENSG00000272692, AC010997.5, AL589863.2, KCNMA1, RNA5SP321, AL133481.1, NUTM2B-AS1, NUTM2E, LOC642361, SFTPD, WAPL, WAPL-DT, ADIRF, SHLD2, GLUD1, ENSG00000285257, MTND5P42,
PPP1R3C, CYP26A1, ENSG00000237417, MYOF, FRA10AC1, PAWRP1, SORBS1, BLNK, PGAM1, PI4K2A, AVPI1, PYROXD2, HPSE2, ERLIN1, PAX2, MRPL43, TWNK, KAZALD1-DT, CYP17A1, CNNM2, LOC107984265, NT5C2, CALHM2, ENSG00000234699, SH3PXD2A-AS1,
XPNPEP1, ADD3, ADD3-AS1, GPAM, TCF7L2, AFAP1L2, ATRNL1, PRLHR, DENND10, ENSG00000234569, AC025947.1, AL731566.3, HTRA1, ENSG00000285955, DMBT1, IKZF5, OAT, LHPP, LINC00601, MGMT, TCERG1L, AL162274.2, AL592071.1, CYP2E1, PGGHG,
ENSG00000255533, PKP3, ENSG00000230834, SYT8, TNNI2, LSP1, ENSG00000229671, IGF2, AC132217.2, TRPC2, RNU7-50P, OR51E1, ENSG00000231070, TRIM34, ENSG00000289150, TRIM3, LOC283299, STK33, NRIP3, NRIP3-DT, ADM, LINC02547, AC013549.3, ENSG00000254670, ENSG00000240454,
LINC02683, PDE3B, TMEM86A, ENSG00000171714, ENSG00000213713, LINC00294, KIAA1549L, LMO2, WEE2P1, API5, LOC100507384, LINC02716, AC116021.1, MDK, MIR3160-1, MIR3160-2, CKAP5, LRP4-AS1, LRP4, PACSIN3, MIR4487, AC090559.2, ENSG00000254780, SLC43A1, UBE2L6,
AP002358.1, AP000640.1, STX3, RN7SL23P, RPLP0P2, DAGLA, BEST1, INCENP, AP002793.1, ASRGL1, AP003306.2, CHRM1, SLC22A25, ENSG00000256847, RCOR2, NAA40, AP001453.2, CATSPERZ, ENSG00000289058, RASGRP2, SAC3D1, EHBP1L1, ENSG00000289339, CNIH2, ENSG00000245156,
YIF1A, AP001107.3, ENSG00000289560, AP001107.6, BBS1, RNU4-39P, RCE1, CORO1B, TMEM134, ALDH3B2, TESMIN, TPCN2, LTO1, FGF19, AP007216.2, ENSG00000248903, RNF121, XNDC1N, XNDC1N-ZNF705EP-ALG1L9P, LINC01537, ENSG00000256007, RNU6-672P, P2RY2, LOC124902709, ARHGEF17-AS1,
PAAF1, COA4, RN7SL239P, SPCS2, XRRA1, SNORD15B, AP001189.4, AP003119.1, TSKU, AAMDC, GAB2, NARS2-AS1, AP006295.1, RNU6-560P, AP003059.1, NOX4, IZUMO1R, AP000943.1, ENSG00000255666, RPS6P17, RNU6-952P, LINC02552, CASP5, ENSG00000255221, ENSG00000254433,
ACAT1, AP002433.1, DDX10, AP003123.1, ENSG00000270423, ENSG00000290078, MIR4491, CRYAB, DLAT, NXPE2, ENSG00000234268, TMPRSS13, AP001267.2, DDX6, AP004609.3, MIR4492, HYOU1, DRC12, MFRP, JHY, CLMP, ENSG00000254449, ENSG00000229386, ROBO4, SLC37A2,
ENSG00000289631, AP001007.3, TIRAP, GSEC, LOC101929538, FLI1, MIR8052, IGSF9B, ACAD8, THYN1, RNU7-103P, RNU4ATAC16P, DCP1B, AC005342.1, ENSG00000256030, LOC124902860, ENSG00000289980, GALNT8, GAU1, ENSG00000256417, ENSG00000255973, NCAPD2, MRPL51, ENSG00000269968, P3H3,
ATN1, RBP5, ENSG00000235868, ENSG00000290484, FAM86FP, AC092745.5, A2ML1, PHC1, AC006581.2, A2M, ENSG00000214826, LOC374443, CLEC12A, CLEC1A, GABARAPL1, KLRC3, YBX3, FAM234B, EMP1, LINC01559, ENSG00000244573, ENSG00000290040, CMAS, SOX5-AS1, LINC02909,
BHLHE41, AC022509.3, C12orf71, STK38L, AC012150.1, FAR2-AS1, DENND5B, DNM1L, KIF21A, SLC2A13, LRRK2, LINC01779, AC090630.1, PRICKLE1, AC009248.2, AC008083.2, AC004466.2, ENSG00000258273, KANSL2, FAIM2, GPD1, COX14, AC074032.1, AC008121.2, SLC4A8-AS1,
ENSG00000257137, LINC00592, KRT7-AS, ENSG00000257808, MAP3K12, ATP5MC2, ENSG00000274817, ENSG00000277129, HOTAIR, OR6U2P, AC034102.6, GLS2, ENSG00000285528, ATP5F1B, ENSG00000278400, ZBTB39, LRP1-AS, ENSG00000257668, ENSG00000258184, RPL32P26, PPM1H, AC078814.1, RXYLT1-AS1, RPSAP52, HMGA2-AS1,
AC078889.1, NTAN1P3, LINC02408, DYRK2, CPM, ENSG00000289040, ENSG00000257191, ACSS3, PPFIA2, AC024909.1, POC1B-GALNT4, ENSG00000279939, MRPL2P1, ENSG00000258290, AC126178.1, LINC02391, LOC105369908, KRT19P2, FAM149DP, PGAM1P5, NTN4, SNRPF, SNRPF-DT, ENSG00000289949, AC007513.1,
SLC25A3, RNU6-172P, GNPTAB, PAH, PWP1, SELPLG, UNG, ACACB, AC007834.1, RN7SL769P, HVCN1, AC073575.2, RASAL1, ENSG00000257359, RBM19, MIR4472-2, VSIG10, LOC105370024, NRAV, RNF10, LOC128071547, POP5, HNF1A, AC084018.1, PSMD9,
ENSG00000256950, AC069503.4, LRRC43, VPS33A, ENSG00000256861, HCAR1, CCDC62, PITPNM2, ENSG00000178882, ENSG00000255965, LOC105370047, SCARB1, GLT1D1, ENSG00000222438, ADGRD1, EP400, ENSG00000280311, ZNF891, ZNF10, ENSG00000256825, PSPC1, ST6GALNAC4P1, ENSG00000289235, AL512652.1, SACS,
ENSG00000273167, ENSG00000225674, RPS3AP44, RASL11A, AL354674.1, LINC00365, TEX26-AS2, B3GLCT, KL, STARD13-AS, COG6, RLIMP1, SUGT1P3, KBTBD6, KBTBD6-DT, RGCC, AL512506.1, KCTD4, SIAH3, ESD, LINC00462, FAM124A, RPS4XP16, MRPS31P5, ENSG00000290490,
ENSG00000237092, RNU7-88P, COMMD6, UCHL3, ENSG00000261553, LMO7-AS1, RN7SL810P, AL590681.1, RNY4P27, ENSG00000234267, FARP1, AL139035.2, TPP2, BIVM-ERCC5, AL138689.2, AL163534.1, AL445649.1, ENSG00000227248, ENSG00000229792, ENSG00000279965, COL4A2, COL4A1, ADPRHL1, TMEM255B, ENSG00000233695,
ENSG00000260910, TTC5, AL356019.1, PIP4P1, ENSG00000259130, RN7SL189P, AL161668.4, ENSG00000258722, RPGRIP1, SALL2, TRAV31, TRAV36DV7, TRDD3, TRAJ59, TRAJ60, TRAJ31, TRAJ12, TRAJ11, TRAJ10, RNU6-1138P, RNU6-1046P, AP1G2, DHRS4L2, LTB4R, GZMH,
AL110292.1, FOXG1, ARHGAP5, ENSG00000258655, RNU6-7, AL161665.2, RNU6-8, NPAS3, SPTSSA, ENSG00000279423, INSM2, RALGAPA1, SLC25A21, SLC25A21-AS1, ENSG00000258608, NEMF, VCPKMT, L2HGDH, MAP4K5, LOC105370489, RNU6-1291P, AL133453.1, STYX, AL163953.1, RPS3AP46,
CDKN3, AL359792.1, ENSG00000285774, ATG14, LINC00520, ACTR10, TIMM9, KIAA0586, L3HYPDH, ENSG00000261242, MIR548H1, HSPA2-AS1, ENSG00000288779, PLEKHH1, AL121820.2, RNU6-921P, AL133445.2, LOC646548, ENSG00000258689, RGS6, MIR7843, AC005280.2, ENSG00000285006, LINC02274, ALDH6A1,
LIN52, AC005479.1, ENSG00000259319, TGFB3, VASH1, ENSG00000258569, ANGEL1, AC007375.3, AL136040.2, SEL1L, PTPN21, AL162171.1, ZC3H14, FOXN3-AS1, AL137230.1, LINC00642, RPS6KA5, AL133240.1, ITPK1, ENSG00000258595, OTUB2, IFI27L2, SERPINA6, LINC02299, LINC01550,
ENSG00000235785, EML1, EVL, LOC124903422, LINC02285, AMN, RPL17P4, TRMT61A, ENSG00000260285, AL049840.6, XRCC3, CEP170B, CLBA1, LOC124903398, AL928654.2, CRIP2, ENSG00000253364, IGHM, ENSG00000289536, IGHV3-23, IGHV4-34, ENSG00000229092, IGHV4-55, IGHV5-78, MIR5195,
IGHVIII-82, NBEAP4, MKRN3, ATP10A, GABRB3, GOLGA8M, ENSG00000271616, LCIIAR, MTMR10, AVEN, KATNBL1, LPCAT4, ENSG00000261635, TMCO5A, FSIP1, LOC105370941, GPR176, IVD, BAHD1, RPUSD2, DNAJC17, ZFYVE19, ENSG00000259521, EXD1, CHP1,
LOC105370791, EHD4-AS1, CAPN3, ENSG00000260282, CDAN1, CCNDBP1, AC068724.1, LOC124903478, PDIA3, CATSPER2P1, MIR1282, ENSG00000259418, COXFA4L3, AC073941.1, SLC12A1, MYEF2, CTXN2, AC022306.2, RNA5SP395, ENSG00000259632, AC023906.2, BCL2L10, ENSG00000259709, LOC107983981, WDR72,
DNAAF4, DNAAF4-CCPG1, AC090517.2, ZNF280D, AC025271.4, ENSG00000259750, C2CD4B, TLN2, HERC1, SPG21, RASL12, HACD3, SKOR1, CALML4, ENSG00000260602, ENSG00000259265, LINC02205, THSD4, CT62, HEXA, HEXA-AS1, ENSG00000260729, LINC02259, CCDC33, ENSG00000275527,
COX5A, SCAMP5, NEIL1, ENSG00000275645, ENSG00000187812, ENSG00000291009, AC090181.2, LINGO1-AS1, HYKK, AC015871.4, CEMIP, ENSG00000277782, AC103876.1, HDGFL3, SH3GL3, NMB, ZNF592, MIR1276, MFGE8, RNU7-195P, ENSG00000259699, POLGARF, LOC105371031, RHCG, KIF7,
MESP1, ENSG00000280377, AC087284.1, ENSG00000259685, ENSG00000225193, ENSG00000289017, RGMA, ENSG00000258754, ENSG00000280304, MIR1469, SCDAL, LINC02351, FAM169BP, ENSG00000259424, AC015660.3, AC015660.5, ADAMTS17, ENSG00000259430, ALDH1A3-AS1, AC019254.2, ENSG00000260803, PDIA2, RHBDL1, CCDC78, LMF1,
AC009041.1, UNKL-AS1, AL031705.1, TMEM204, MAPK8IP3-AS1, GFER, NHERF2, RAB26, E4F1, CCNF, ENSG00000279520, MIR3178, RNU1-125P, AC108134.2, SLX4, AC006111.2, SRL, ROGDI, EEF2KMT, AC026458.2, METTL22, CARHSP1, CARHSP1-DT, USP7, HAPSTR1,
ENSG00000259899, AC130650.2, MIR193B, PKD1P6, AC126763.1, MIR3180-4, MYH11, AC009152.3, GDE1, LDAF1, ENSG00000260395, PDZD9, CDR2, CDR2-DT, PALB2, DCTN5, RBBP6, ENSG00000261045, ATP2A1, ATP2A1-AS1, ENSG00000288632, YPEL3, YPEL3-DT, GDPD3, ZNF747,
ZNF747-DT, ENSG00000261459, HSD3B7, KAT8, PRSS8, PYCARD, PYCARD-AS1, LOC105371200, TP53TG3GP, ORC6, NETO2, LOC100420642, HEATR3, ENSG00000259843, AC009039.1, AC018553.2, ENSG00000245694, MMP2, ENSG00000279030, AMFR, BBS2, NUP93, NLRC5, ADGRG3, AC092118.2,
RNU6-20P, AC093536.2, CDH11, HSF4, LRRC36, ENSG00000280214, CARMIL2, PSKH1, PSMB10, DUS2, DDX28, AC020978.4, PLA2G15, HAS3, RNU6-22P, NQO1, NQO1-DT, PDXDC2P-NPIPB14P, PDXDC2P, ENSG00000290709, IL34, TAT-AS1, MARVELD3, AC009097.2, ZNF821,
ENSG00000270945, ENSG00000240338, LOC100506281, AC010528.2, ENSG00000287694, LINC02131, NUDT7, WWOX, ENSG00000260479, CDYL2, ATMIN, ENSG00000260213, PPIAP51, AC099506.3, ENSG00000288554, SLC38A8, ENSG00000260018, AC092275.1, GINS2, AC135012.1, MTHFSD, FLJ30679, FOXL1, MAP1LC3B, MIR6775,
ENSG00000224888, CDK10, LINC02166, URAHP, LINC02193, GEMIN4, DBIL5P, AC087392.5, NXN, SCARF1, TLCD2, MIR212, ENSG00000263312, AC091153.2, KIF1C, INCA1, SLC52A1, BTF3P14, ENSG00000267047, ENSG00000267532, YBX2, AC026954.3, TNK1, SAT2, GUCY2D,
ENSG00000214999, ENSG00000263620, LOC124903916, NDEL1, AC002091.1, AC087501.2, TVP23C, TVP23C-CDRT4, FBXW10B, ZNF286A, ENSG00000255104, ZNF287, LINC03227, LINC02090, NT5M, FLII, ENSG00000154874, ENSG00000291090, ENSG00000265185, ENSG00000263934, AC124066.1, RPS2P46, LOC105371574, SPECC1P2, NATD1,
KCNJ12, AC069366.2, LYRM9, ENSG00000266202, LINC01992, PYY2, TMEM97, SARM1, BLTP2, PIPOX, LOC100421028, RNU6-1034P, ABHD15, GIT1, AC104564.5, AC011840.2, RPS17P3, AC138207.9, AC079915.1, EVI2A, ENSG00000278977, LRRC37B, ENSG00000264300, AC026620.1, MYO1D-DT,
H2BN1, AC022916.4, ENSG00000267744, AC060766.4, ENSG00000267046, ENSG00000267321, ENSG00000271013, LOC101927369, CCL4L2, ZNHIT3, MRM1, ENSG00000289110, AC243571.2, DDX52, NPEPPSP1, EPOP, ENSG00000279119, AC006441.3, ENSG00000278918, KRT12, KRT32, RNU2-32P, KRT13, LINC00974, ODAD4,
HCRT, ENSG00000289579, ENSG00000214578, RND2, MEOX1, MAPT, ARL17A, WNT9B, GOSR2, ENSG00000261886, ENSG00000262633, EFCAB13, AC018521.3, CDK5RAP3, COPZ2, MIR152, CBX1, HOXB-AS1, HOXB4, RNU6-826P, B4GALNT2P1, PHOSPHO1, NGFR, AC006487.2, ENSG00000204584,
TAC4, DLX4, AC009720.1, H1-9P, XYLT2, MRPL27, EME1, SPAG9, AC006141.1, TOM1L1, MRPS23, PPM1E, MIR4729, TUBD1, RPS6KB1, AC025048.1, TBX2, AC005746.2, TANC2, KCNH6, DCAF7, ENSG00000288894, SNORD104, SNHG25, SNORA50C,
ENSG00000281311, RPL31P57, ENSG00000256826, AC007448.5, BPTF, WIPI1, ABCA9, LOC105371887, AC137735.1, ENSG00000288006, TTYH2, MGC16275, RNA5SP448, CD300E, TRIM80P, ARMC7, MYO15B, TRIM47, EXOC7, UBE2O, PRCD, BIRC5, ENSG00000267676, CBX4, AC100791.3,
GAA, SLC26A11, SGSH, LOC400627, RPL12P37, AC127496.2, ENSG00000260005, ENSG00000263154, ENSG00000279692, MIR4740, PPP1R27, ALYREF, PCYT2, MYADML2, SECTM1, HEXD, OGFOD3, ENSG00000262147, FN3KRP, ENSG00000263063, AC068014.1, AC144831.1, AP000915.1, AP000864.1, AP005432.2,
ENSG00000263627, AP005137.2, PPIAP56, TUBB6, AP002505.3, ENSG00000279275, ANKRD20A5P, CYP4F35P, LOC124900410, GREB1L-AS1, MIR320C1, ENSG00000283084, LINC02958, IMPACT, LINC01915, ENSG00000264345, KCTD1, AC090206.1, AQP4-AS1, AQP4, ENSG00000266296, DSC2, DSG2, AC017100.1, ENSG00000280380,
ENSG00000265008, AC011815.2, ENSG00000279074, AC090229.1, MOCOS, COSMOC, FHOD3, TPGS2, KIAA1328, PSTPIP2, ENSG00000279707, ENSG00000286583, ENSG00000280335, RPL17-C18orf32, RPL17, SNORD58B, SRP72P1, ACAA2, SCARNA17, ENSG00000252139, ENSG00000267322, ME2, ENSG00000265402, RAB27B, ENSG00000267209,
ENSG00000267396, AC040896.1, CBLN2, AC015819.2, ENSG00000264116, CTDP1, CTDP1-DT, AC068473.5, AC021594.2, HSBP1L1, PARD6G-AS1, ENSG00000267036, PRTN3, ELANE, CFD, GRIN3B, RNU6-2, ENSG00000279753, STK11, ATP5F1D, PWWP3A, ENSG00000279488, REEP6, JSRP1, AC005258.2,
THOP1, ZNF554, ZNF77, TLE6, S1PR4, TBXA2R, CACTIN-AS1, MATK, ENSG00000280239, MYDGF, MIR7-3HG, MIR7-3, DENND1C, TUBB4A, VAV1, ENSG00000290427, ENSG00000267952, ENSG00000268614, XAB2, PET100, ENSG00000268400, ANGPTL4, MARCHF2, ZNF558, MBD3L1,
AC008734.2, ZNF317, OR7D2, OR7D4, ENSG00000291231, FBXL12, C3P1, SHFL, P2RY11, ATG4D, KANK2, DOCK6, ZNF440, ZNF69, ENSG00000286098, ZNF844, ZNF563, ZNF709, ENSG00000269755, ZNF791, ZNF490, HOOK2, DAND5, MISP3, PTGER1,
CLEC17A, LOC124904643, NR2F6, DDA1, ANO8, COLGALT1, RPS18P13, MPV17L2, PDE4C, SLC25A42, CILP2, GMIP, ZNF253, ZNF93, ZNF85, ZNF714, ZNF431, ZNF738, AC074135.1, ZNF724, AC092279.1, AC007795.1, RNA5SP470, VSTM2B-DT, RGS9BP,
AC008738.1, KCTD15, AC010504.1, GPI, SCN1B, LGI4, ENSG00000288942, USF2, FFAR3, SBSN, TMEM147, TMEM147-AS1, HAUS5, HAUS5-DT, COX6B1, KIRREL2, WDR62, THAP8, ENSG00000266973, ZNF585A, DPF1, C19orf33, CAPN12, AC011455.6, SELENOV,
LGALS17A, ENSG00000275395, AC118344.1, C19orf47, ENSG00000279759, PRX, B3GNT8, CEACAM21, AC243960.1, ERFL, RABAC1, DEDD2, ETHE1, PLAUR, ENSG00000290609, LYPD5, AC006213.2, ENSG00000267191, ENSG00000267188, ZNF229, ENSG00000224366, ENSG00000236807, LOC124900431, TOMM40, ENSG00000267282,
APOC1P1, EXOC3L2, GPR4, RN7SL836P, ENSG00000279407, FOXA3, IGFL4, LOC105372424, IGFL2-AS1, ENSG00000279161, DACT3, AC010519.1, SELENOW, FUT2, RASIP1, FGF21, ENSG00000268669, CGB7, SLC17A7, FLT3LG, ENSG00000273189, MIR150, FUZ, MED25, MIR6800,
SYT3, KLK15, KLKP1, ENSG00000268711, ENSG00000269388, LINC01530, FPR1, ZNF614, ZNF321P, ZNF347, ENSG00000291131, MIR516B1, ENSG00000269842, MIR935, CNOT3, NCR1, GP6, EPS8L1, TMEM150B, ENSG00000267706, ZNF628, ENSG00000269859, SSC5D, ZNF582, ZNF582-DT,
ZNF471, ZNF71, ZIM2-AS1, ZNF419, ENSG00000268107, ZNF154, ZNF586, ZNF497, ENSG00000268230, ENSG00000269054, ENSG00000252211, RNF225, AC012313.9, UBE2M, ACP1, ENSG00000283766, AC144450.1, ENSG00000290112, LOC105373390, LINC01250, U91324.1, ENSG00000225642, MBOAT2, SNORA80B, KCNF1,
GREB1, ENSG00000239899, LOC100506405, LPIN1, MIR3681HG, LOC105373432, MIR3125, LOC105373436, AC008164.1, MIR4757, AC012065.1, GDF7, ENSG00000224361, RPS13P4, LINC01381, ENSG00000224220, ASXL2, SLC35F6, AGBL5, SLC30A3, AC104695.3, ENSG00000227938, ENSG00000230118, LOC100271832, ENSG00000228262,
AC009229.2, GALM, DHX57, MORN2, ENSG00000227028, DYNC2LI1, ENSG00000274520, LINC01121, RN7SL414P, LINC02583, RHOQ, ATP6V1E2, STON1-GTF2A1L, AC007402.2, ERLEC1, ENSG00000115239, CFAP36, LOC100129434, RPL26P13, PAPOLG, RN7SL51P, TMEM17, RPS20P9, PELI1, SERTAD2,
VTRNA2-2P, ANTXR1, GFPT1, C2orf42, SNRPG, ATP6V1B1-AS1, RN7SL160P, ANKRD53, NAGK, AC007881.3, ZNF638, CYP26B1, PRADC1, DCTN1, LOC102724497, HK2-DT, LRRTM4-AS1, KCMF1, ENSG00000290085, SH2D6, AC062037.3, ATOH8, ENSG00000287628, CHMP3-AS1, AC092651.3,
ENSG00000288734, MIR4436A, IGKV1D-8, KCNIP3, ENSG00000233275, LMAN2L, AC092636.1, ENSG00000204670, ZAP70, INPP4A, REV1, RPS6P3, ENSG00000281162, AC007271.1, SLC67A2, TMEM182, ENSG00000233639, ENSG00000235319, AC108058.1, NCK2, AC108868.1, ENSG00000259863, MALL, MTLN, ENSG00000236307,
FBLN7, CKAP2L, AMANZI, PSD4, ENSG00000234997, SLC35F5, ENSG00000224967, CFAP221, RPL17P15, TMEM185B, NIFK, AC012508.2, MIR4783, AMMECR1L, AC012306.2, AJ239322.1, ENSG00000290902, NCKAP5-AS2, MIR3679, QTMAN-AS1, QTMAN, AC023128.1, AC018678.1, TNFAIP6, LINC01876,
ERMN, ENSG00000226878, LY75, LY75-CD302, PLA2R1, LINC02478, FIGN, SCN9A, XIRP2, CERS6, NOSTRIN, UBE2V1P6, LOC124900531, UBR3, ENSG00000227176, MYO3B, ENSG00000288958, ITGA6, PDK1, ENSG00000225205, AC016737.2, LNPK, HOXD4, AC092162.2, CCDC141,
SESTD1, PDE1A, GLS, NABP1, ENSG00000288900, AC104823.1, PGAP1, ANKRD44-AS1, RFTN2, SATB2-AS1, TMEM237, AC007279.2, KIAA2012, PSMA2P3, AC079354.2, NRP2, AC083900.1, MAP2, AC068051.1, AC098820.3, TNP1, MIR6809, RUFY4, GPBAR1, ANKZF1,
ATG9A, STK16, GMPPA, AC053503.5, OBSL1, INHA, ENSG00000230621, SCYGR1, SLC19A3, SP140, LINC01907, NPPC, CHRND, LOC101928881, SCARNA6, ENSG00000242366, UGT1A6, MROH2A, LOC101927896, SH3BP4, GBX2-AS1, AC084030.1, COL6A3, RAB17, RAB17-DT,
UBE2F-SCLY, GPC1, RNPEPL1, ENSG00000219159, AC093585.1, FARP2, STK25, ENSG00000289555, TBC1D20, SCRT2, ENSG00000270299, PSMF1, SNPH, SIRPB1, ENSG00000260861, SIGLEC1, ADISSP, ENSG00000252096, SLC23A2, PROKR2, BMP2, LOC105372524, SNAP25-AS1, LOC128706665, JAG1,
SPTLC3, TASP1, AL132765.2, AL160411.1, RNU2-56P, RPL12P12, LINC00261, FOXA2, ENSG00000230400, LINC03125, LINC01431, AL121894.2, CST4, CST1, CST5, ENSG00000225069, ENSG00000226465, REM1, ENSG00000289875, TPX2, ENSG00000289492, TSPY26P, AL133343.1, CBFA2T2, PXMP4,
RPS2P1, MAP1LC3A, MMP24, CEP250, ENSG00000230155, MROH8, RPN2, VSTM2L, LBP, MAFB, TOP1, RN7SL615P, SGK2, IFT52, Z98752.4, FITM2, ENSG00000132832, DBNDD2, SNX21, SLC12A5, ZNF334, EYA2-AS1, AL357558.3, AL035106.1, LINC01273,
RN7SL636P, BCAS1, AL133335.2, AURKA, CSTF1, TFAP2C, PCK1, VAPB, LINC01711, ENSG00000215440, SYCP2, CDH26, PSMA7, OGFR-AS1, TCFL5, BIRC7, COL20A1, ENSG00000289905, AJ009632.1, ADAMTS5, ENSG00000232855, TIAM1, TIAM1-AS1, ENSG00000237138, MIS18A,
RNA5SP490, TMEM50B, KCNE1, CLIC6, LINC00160, RUNX1-AS1, ENSG00000230212, SIM2, GET1-SH3BGR, LOC124900473, FAM3B, AP001046.1, RRP1, AGPAT3, CFAP410, AP001062.2, UBE2G2, ENSG00000236519, PTTG1IP, ENSG00000289009, ITGB2-AS1, ADARB1, PCBP3, AJ239328.1, AP001476.3,
AC006946.2, IL17RA, TMEM121B, LINC01664, AC007666.2, MIR648, AC016027.3, TUBA8, AC004461.2, SLC25A1, AC000067.1, SEPT5-GP1BB, DGCR6L, AC007663.3, P2RX6, UBE2L3, AP000553.9, IGLVI-70, IGLVV-66, IGLV8-61, RPS10P30, ENSG00000227755, GUSBP11, ENSG00000290440, DERL3,
GGT5, LRRC75B, BCRP3, ENSG00000284233, SGSM1, AL022323.3, CRYBB2P1, ASPHD2, HPS4, SRRD, MN1, C22orf31, ENSG00000242156, LOC102723305, AC000035.1, ENSG00000289846, ENSG00000289888, ENSG00000279699, CASTOR1, SEC14L2, AC004832.5, DUSP18, OSBP2, MORC2, TUG1

Transcription factor: RELA (RELA proto-oncogene, NF-kB subunit)
